# WARS2

Organism: Homo sapiens
Source: Harmonizome dataset Pathway Commons Protein-Protein Interactions
Set type: interacting protein
Association: protein-protein associations from low-throughput or high-throughput protein-protein interaction data
Measurement: association by data aggregation

tryptophanyl tRNA synthetase 2, mitochondrial. Aminoacyl-tRNA synthetases catalyze the aminoacylation of tRNA by their cognate amino acid. Because of their central role in linking amino acids with nucleotide triplets contained in tRNAs, aminoacyl-tRNA synthetases are thought to be among the first proteins that appeared in evolution. Two forms of tryptophanyl-tRNA synthetase exist, a cytoplasmic form, named WARS, and a mitochondrial form, named WARS2. This gene encodes the mitochondrial tryptophanyl-tRNA synthetase. Two alternative transcripts encoding different isoforms have been described. [provided by RefSeq, Jul 2008] (NCBI Entrez Gene Database, 10352)

Genes (4):
- APP (amyloid beta precursor protein)
- HNF4A (hepatocyte nuclear factor 4 alpha)
- NRF1 (nuclear respiratory factor 1)
- UBC (ubiquitin C)

Link: http://www.ncbi.nlm.nih.gov/gene/10352
